DPPA5 (Homo sapiens): relations recorded in curated interaction databases

DPPA5 interacts with DNM1L (BioGRID) [PMID 33961781].